# Visceral area

Organism: Mus musculus
Source: Enrichr library Allen Brain Atlas
Set type: genes expressed above or below the brain average in a brain structure
Resource: http://www.brain-map.org/

Up-regulated or higher (301):
Abtb1, Acer1, Acot12, Actbl2, Adh5, Adora2b, ADSS, Afap1l1, Afg1l, Ager, Akirin1, Aldh1b1, Aldh3a1, Alg6, Alkbh8, Ambra1, Ankra2, Ap1g1, Aph1b, Asah1, Ascc1, Ash1l, B3gnt2, Birc2, Bmal2,
Bmp4, Brd7, C12ORF71, C15ORF52, C17ORF49, C19ORF67, C5ORF52, Cabp4, Cacna1b, Cpb1, Casp3, Cav2, Ccdc81, Ccl5, Ccna2, Cd180, Cdc34, Cebpa, Chst4, CHST6, Cimap1d, Clca2, Cldn17, Clic5, Cmklr1,
Cnpy4, Col22a1, Col24a1, Cox17, Cpa5, Csn3, Ctnna2, Cwc22, Cyld, D130043K22Rik, Dab2ip, Dct, Disc1, Dnttip2, Dpep3, Dus4l, Dusp22, Dut, E2f3, E2f4, E2f7, Ebna1bp2, Ecd, Emd, Erap1,
Ercc4, Espl1, Esrp1, Etfa, Evx1, Exosc2, Fam124a, Fam234a, Fancg, Fat1, Fbf1, Fdft1, Fli1, Flii, Foxn4, Foxo3, Gart, Gimap8, Gipr, Glis1, Gmpr2, Gnb4, Gpr21, Grpr, Gsdma,
Gtf3c1, Haus2, Hcrt, Hddc3, Hint2, Hnf1a, Hoxc11, Hoxc6, Hps4, Ier3, Ifnk, Iho1, Inhbc, Inppl1, Insig2, Insyn2a, Irx6, Itga2b, Jag1, Kat14, Elk3, Kcnj1, Kcnmb3, Kcnrg, Kctd10,
Kdm4d, KIAA0101, KIAA1462, L3mbtl3, Lag3, Lamc1, Larp1, Lasp1, Leng9, Lgals12, Lins1, Lnx1, LOC100129361, Lpar3, Lpcat3, Lrp3, Lrriq1, Lrrn4cl, Lsm14b, LTO1, Luzp2, Map3k10, Mcm7, Mdc1, Med1,
Med10, Hgf, Mical3, Mindy1, Mindy4, Mixl1, Mmadhc, Mob1a, Mgat2, MORC2, Mrm3, Mtx2, Myct1, Myl4, Nanos2, Ndfip2, Ndst1, Ndst2, Nexn, Nfrkb, Nfs1, Nmur2, Npepl1, Nr1i3, Nudt14,
Ocrl, OR11L1, Or52d1, OR7C1, Osbp, Otud7b, P2rx1, P4ha3, Pakap, Parp3, Pars2, Pax4, Pcdha3, Pcdha6, Pde6d, Pdgfa, Pglyrp3, Phyh, Pick1, Pigk, PIH1D3, Pik3ap1, Pik3r5, Pitx3, Pkd1l1,
Pkdrej, Plaur, Plk4, Polr2f, Polr2k, Polr3h, Popdc3, Ppp1ca, Ppp1r3f, Ppp6c, Ppt1, Prickle3, Prpf39, Prss22, Rab9, Rabif, Rad18, Rars2, Rasd2, Rell1, Rerg, Rhbdl2, Rnf138, Rnf151, Rom1,
Rtl1, Rufy1, Runx1, Samd4b, Scn11a, Selplg, Serpini2, Sfrp4, Sh3bp1, Sh3gl3, Slc10a7, Slc16a5, Slc30a4, Slc30a7, Slc35a5, Slc37a1, Slc39a1, Slc5a1, Slpi, Spg11, Ssbp3, Ssh1, Ssr4, Stom, Syt12,
Taf6, Tal2, Tapbp, Tbcd, Tbrg1, Tbx3, TCTE3, Tfe3, Thoc3, Timm8b, Tlx2, Tmem160, Tmem247, Tmod4, Tmpo, Tmub2, Tpd52, Tppp2, Trp53inp1, Tslp, Ttc29, Ttll9, Tusc2, Twist2, Txndc15,
Tyw2, Usp10, Utp4, Vezf1, Vps72, Wnt11, Wrap53, Xkr7, Yju2, Ypel3, Ythdc1, Zbtb10, Zbtb34, Zc3h12a, Zc3h14, Zc3h6, Zdhhc9, Zfp281, Zfp652, Zfp697, Zfp830, Zmynd15, ZNF3, ZNF395, ZNF777,
Znhit2

Down-regulated or lower (300):
Cyp51, Fchsd2, Ftcd, Cenpn, Fbxo28, Wbp4, Pakap, Mc3r, Slurp1, Dbx1, Fibp, Lca5l, Spast, Orai1, Pafah1b3, Reg3a, Grhl2, FAM127A, Tmprss11f, Mmp3, Cdk1, Rab8a, Plpp2, Spag4, Lgals3bp,
Zfp30, Ccdc146, Parp10, Vwa5a, G3bp1, Sall4, Smpd2, Prkag3, Il31ra, C15ORF43, Odam, Kyat1, Slc44a4, Mab21l3, Gpr65, Pudp, Slc28a2, Scamp4, Lefty1, Ddx28, Slc39a6, Pglyrp1, Fgg, Tmx1, Aldh1a2,
Kcnk4, Tshb, Lyg1, Ppp4c, Ccn5, Fgd6, Hcn4, Lrr1, Trmu, Traf4, Slc35a3, Tas1r3, Slc9a8, Gnaz, Gjb5, Cela1, Noxo1, Ampd3, Nup58, Or51e1, Gulp1, Cflar, Ttr, Fgd4, Trpm6,
Sfr1, Mogat1, Fgd1, Ints7, Wdr31, Ctss, Tex101, Ckap2l, Gpc4, Lztfl1, Suv39h2, Slc35e1, Il1r2, Pnma3, S100a3, Itga3, Dpep1, Treml2, Lilrb4a, Gfral, Gpc6, Ostn, Zfp687, Unc13c, Mgmt,
APOBEC3B, Tmem80, C19ORF38, Neu2, Il17rc, Tars1, Cdhr2, Trim47, Hvcn1, Rhbdd2, Cubn, Ttf2, Cmtm8, Tube1, Ctrl, Masp2, Tmub1, Scn7a, Il13ra1, Mrap2, Pdlim4, Mmp7, C17ORF89, Uts2, Dmbt1,
Rnf216, Rai1, Slc16a3, Srebf1, Gp2, Slc39a2, Cmpk2, Ap2a1, Mtm1, Hoxc9, Trim56, Cel, Usp43, Orc1, Tbx2, Ttc38, Kcne3, Taar5, Fchsd1, Calhm4, Pth, Efemp2, Ifitm5, Wbp2nl, Cfd,
Mex3d, Nudt4, Cox16, Cldnd2, Impg2, Adamts1, Amtn, Rpl12, CYP4F8, Ccnb2, ZNF778, Fkbp9, Crygd, Elovl3, Chad, Trim9, Krtcap3, Cd46, Ndor1, Slc12a8, Ahcyl2, Aldh18a1, Serp1, Trim42, Tor1b,
Rhebl1, Rpn2, Camp, Col13a1, Palb2, Unc119, Asb9, TP63, Eif4a3, Ccl22, Mtss1, Lmx1b, P2ry10, Hmga1, Parp4, Igf2bp1, Nt5c3, Dusp2, Surf6, Pde6b, Zswim5, Sult6b1, Nudcd2, LOC102723903, Zbtb49,
Iqcf1, Syap1, Tmem106c, Gzmk, Kcnj16, Gtpbp10, Zfp182, Ahcy, Lrp2bp, Kcnh8, Fign, C11ORF70, Tcaf2, Tcf15, Tomm20, Dok7, Troap, Fxyd4, Pgf, Vps50, Epo, Ctdsp2, Prnd, Tspan10, Hal,
Marveld3, Pcbd1, ZNF804B, Mogat2, C17ORF98, Them5, Aldh9a1, Itgb3bp, REG1B, Zfp560, C14ORF37, Hspg2, Klrg2, Fuz, Ripk2, Pex3, Tcl1, Cd84, Rarres2, Cacybp, NAT6, Mill2, Ints4, Fgf14, Zdhhc12,
Serpinb7, Stat3, C16ORF62, Pgk2, Crppa, Mei4, Smoc1, Muc6, Alpk3, Taf9b, Fam162b, Kdm4c, Cma1, Amy2b, Tmem45a, Kirrel2, Rara, Gnrhr, Vash2, Rab3il1, Trim31, Sectm1b, Fam89b, Tead1, Slc38a4,
Mrpl32, Slc11a2, Rasip1, C2ORF70, Myo1h, Dera, Or10q1, Rhoc, Slc26a6, Slc13a3, Pla2g4a, Mfsd2a, Pla2r1, Ptprcap, Fbxl13, Ncapg, Rps15a, Lgals3, Tmx3, Fbxl12, Atad5, Ermap, Nfib, Utf1, Il7
